Organism: Homo sapiens
Source: Rat Genome Database disease ontology annotations
Evidence codes: EXP inferred from experiment; IAGP association of genotype and phenotype; IEA electronic annotation; IEP expression pattern; IGI genetic interaction; ISO sequence orthology

Genes annotated directly (25):
- ABCB1 (ATP binding cassette subfamily B member 1): treatment, IAGP PMID:23372834; IAGP PMID:24517233
- ARHGAP44 (Rho GTPase activating protein 44): disease progression, IAGP PMID:21107268; IAGP PMID:28069446
- BST2 (bone marrow stromal cell antigen 2): IAGP PMID:26885809
- CCL4 (C-C motif chemokine ligand 4): IAGP PMID:16773571
- CD209 (CD209 molecule): disease progression, IAGP PMID:17530998
- CD4 (CD4 molecule): IEP PMID:16873198
- CD40LG (CD40 ligand): treatment, ISO PMID:9499800
- CD68 (CD68 molecule): IEP PMID:16873198
- CD8A (CD8 subunit alpha): IEP PMID:16873198
- ERCC2 (ERCC excision repair 2, TFIIH core complex helicase subunit): susceptibility, IAGP PMID:20127180
- HLA-A (major histocompatibility complex, class I, A): susceptibility, IAGP PMID:19030725
- IDO1 (indoleamine 2,3-dioxygenase 1): IEP PMID:32369456
- IFNA1 (interferon alpha 1): EXP from CTD PMID:9612607
- IFNG (interferon gamma): EXP from CTD PMID:9612607; IAGP from ClinVar
- IFNL4 (interferon lambda 4 (gene/pseudogene)): susceptibility, IAGP PMID:25658540
- IGF2 (insulin like growth factor 2): IEP PMID:11232005
- IL2 (interleukin 2): EXP from CTD PMID:9861562
- KIR2DL1 (killer cell immunoglobulin like receptor, two Ig domains and long cytoplasmic tail 1): severity, IAGP PMID:29461980
- KIR3DS1 (killer cell immunoglobulin like receptor, three Ig domains and short cytoplasmic tail 1): disease progression, IGI PMID:12134147
- NCR1 (natural cytotoxicity triggering receptor 1): IEP PMID:27382604
- NCR3 (natural cytotoxicity triggering receptor 3): IEP PMID:27382604
- TNF (tumor necrosis factor): IEP PMID:8548330
- TNFRSF1A (TNF receptor superfamily member 1A): IEP PMID:8548330
- TNFRSF1B (TNF receptor superfamily member 1B): IEP PMID:8548330
- VDR (vitamin D receptor): IEA from GAD PMID:15118671

Further genes annotated to more specific terms (23):
- NPY (neuropeptide Y)
- KLRK1 (killer cell lectin like receptor K1)
- AGTR1 (angiotensin II receptor type 1)
- MYH9 (myosin heavy chain 9)
- OPRM1 (opioid receptor mu 1)
- INSR (insulin receptor)
- IL1B (interleukin 1 beta)
- NOTCH4 (notch receptor 4)
- HP (haptoglobin)
- IL32 (interleukin 32)
- SLC6A4 (solute carrier family 6 member 4)
- GC (GC vitamin D binding protein)
- TNFRSF8 (TNF receptor superfamily member 8)
- AGTR2 (angiotensin II receptor type 2)
- NEFL (neurofilament light chain)
- IRS1 (insulin receptor substrate 1)
- NPHS1 (NPHS1 adhesion molecule, nephrin)
- PDGFB (platelet derived growth factor subunit B)
- MTOR (mechanistic target of rapamycin kinase)
- BCL2 (BCL2 apoptosis regulator)
- EGF (epidermal growth factor)
- ADRB2 (adrenoceptor beta 2)
- EPO (erythropoietin)

Disease: acquired immunodeficiency syndrome
A Human immunodeficiency virus infectious disease that results in reduction in the numbers of CD4-bearing helper T cells below 200 per microliter of blood or 14% of all lymphocytes thereby rendering the subject highly vulnerable to life-threatening infections and cancers, has material basis in Human immunodeficiency virus 1 (Lentivirus humimdef1) or Human immunodeficiency virus 2 (Lentivirus humimdef2), which are transmitted by sexual contact, transmitted by transfer of blood, semen, vaginal fluid, pre-ejaculate, or breast milk, transmitted by congenital method, and transmitted by contaminated needles. Opportunistic infections are common in people with AIDS.
Identifier: DOID:635
Synonyms: acquired immune deficiency; Acquired Immune Deficiency Syndrome; Acquired Immuno Deficiency Syndrome; Acquired Immunodeficiency Syndromes; acquired immuno-deficiency syndromes; acquired immunologic deficiency syndrome
Parent terms: is a human immunodeficiency virus infectious disease; is a Slow Virus Diseases
Child terms with annotated genes: AIDS-Related Opportunistic Infections (4); AIDS-Related Complex (1); AIDS Dementia Complex (11); AIDS-Associated Nephropathy (8)
